Organism: Mus musculus
Source: Rat Genome Database disease ontology annotations
Evidence codes: IAGP association of genotype and phenotype; IEP expression pattern; IMP mutant phenotype; ISO sequence orthology

Genes annotated directly (34):
- Ski (ski proto-oncogene): ISO from CTD PMID:23023332
- Myh11 (myosin, heavy polypeptide 11, smooth muscle): ISO from ClinVar PMID:25741868
- Mmp9 (matrix metallopeptidase 9): ISO from CTD PMID:10231640
- Ildr1 (immunoglobulin-like domain containing receptor 1): ISO from ClinVar PMID:24033266
- Mitf (melanogenesis associated transcription factor): ISO from ClinVar PMID:25741868
- Eln (elastin): ISO PMID:16085695
- Sptbn1 (spectrin beta, non-erythrocytic 1): ISO from ClinVar PMID:25741868
- Efemp2 (epidermal growth factor-containing fibulin-like extracellular matrix protein 2): IAGP from MouseDO; ISO PMID:22440127
- Fbn1 (fibrillin 1): ISO from ClinVar PMID:16199547; ISO PMID:7762551 | severity, IAGP PMID:24071006
- Serpine1 (serine (or cysteine) peptidase inhibitor, clade E, member 1): treatment, ISO PMID:9697825
- Atp7a (ATPase, copper transporting, alpha polypeptide): IAGP from MouseDO
- Mylk (myosin, light polypeptide kinase): ISO from ClinVar PMID:26017485
- Smad3 (SMAD family member 3): ISO from CTD PMID:21217753; ISO from ClinVar PMID:22167769
- Asxl3 (ASXL transcriptional regulator 3): ISO from ClinVar PMID:25741868
- Mir145a (microRNA 145a): disease progression, ISO PMID:25465469
- Smad2 (SMAD family member 2): ISO from ClinVar PMID:25741868
- Tgfbr1 (transforming growth factor, beta receptor I): ISO PMID:18313409; ISO from ClinVar PMID:25741868
- Spp1 (secreted phosphoprotein 1): ISO PMID:25465469
- Klf15 (Kruppel-like transcription factor 15): IAGP from MouseDO
- Agt (angiotensinogen): ISO from CTD PMID:21925196
- Myh9 (myosin, heavy polypeptide 9, non-muscle): ISO from ClinVar
- Alox5 (arachidonate 5-lipoxygenase): IEP PMID:17182931
- Aoc3 (amine oxidase, copper containing 3): ISO PMID:16397885
- Hdac4 (histone deacetylase 4): ISO PMID:19389706
- Slc2a10 (solute carrier family 2 (facilitated glucose transporter), member 10): ISO from ClinVar PMID:16550171
- Ptger4 (prostaglandin E receptor 4 (subtype EP4)): IMP PMID:22570740
- Arih1 (ariadne RBR E3 ubiquitin protein ligase 1): ISO from ClinVar PMID:28492532
- Thsd1 (thrombospondin, type I, domain 1): ISO from ClinVar PMID:25741868
- Tgfbr2 (transforming growth factor, beta receptor II): ISO from CTD PMID:16885183; ISO from ClinVar PMID:17576681; ISO PMID:18313409
- Notch1 (notch 1): ISO from ClinVar PMID:16025100
- Adamtsl2 (ADAMTS-like 2): ISO from ClinVar PMID:25741868
- Lox (lysyl oxidase): IAGP PMID:12417550
- Jag1 (jagged 1): ISO from ClinVar PMID:25741868
- Adnp (activity-dependent neuroprotective protein): ISO from ClinVar

Further genes annotated to more specific terms (115):
- Itgav (integrin alpha V)
- Mmp12 (matrix metallopeptidase 12)
- Ccl2 (C-C motif chemokine ligand 2)
- P2ry12 (purinergic receptor P2Y, G-protein coupled 12)
- Miat (myocardial infarction associated transcript (non-protein coding))
- Bmerb1 (bMERB domain containing 1)
- Gatm (glycine amidinotransferase (L-arginine:glycine amidinotransferase))
- Defb30 (defensin beta 30)
- Mthfr (methylenetetrahydrofolate reductase)
- Gpx1 (glutathione peroxidase 1)
- Cxcl9 (C-X-C motif chemokine ligand 9)
- Vkorc1 (vitamin K epoxide reductase complex, subunit 1)
- Foxe3 (forkhead box E3)
- Fbn2 (fibrillin 2)
- Abca3 (ATP-binding cassette, sub-family A member 3)
- Ptgs2 (prostaglandin-endoperoxide synthase 2)
- Acta2 (actin alpha 2, smooth muscle, aorta)
- Braf (B-Raf proto-oncogene, serine/threonine kinase)
- Col3a1 (collagen, type III, alpha 1)
- Mmp1a (matrix metallopeptidase 1a (interstitial collagenase))
- Mmp14 (matrix metallopeptidase 14 (membrane-inserted))
- Itgam (integrin alpha M)
- Acox1 (acyl-Coenzyme A oxidase 1, palmitoyl)
- Col5a1 (collagen, type V, alpha 1)
- Agtr1a (angiotensin II receptor, type 1a)
- Timp4 (tissue inhibitor of metalloproteinase 4)
- Col1a1 (collagen, type I, alpha 1)
- Ftl1 (ferritin light polypeptide 1)
- Ahcy (S-adenosylhomocysteine hydrolase)
- Il4 (interleukin 4)
- Ifng (interferon gamma)
- Plod1 (procollagen-lysine, 2-oxoglutarate 5-dioxygenase 1)
- Crp (C-reactive protein, pentraxin-related)
- Slc19a1 (solute carrier family 19 (folate transporter), member 1)
- Sell (selectin, lymphocyte)
- Tsc1 (TSC complex subunit 1)
- Mapk8 (mitogen-activated protein kinase 8)
- Cbs (cystathionine beta-synthase)
- Asph (aspartate-beta-hydroxylase)
- Tmpo (thymopoietin)
- Hmox1 (heme oxygenase 1)
- Cep20 (centrosomal protein 20)
- Apoe (apolipoprotein E)
- Ncf1 (neutrophil cytosolic factor 1)
- Col5a2 (collagen, type V, alpha 2)
- Timp1 (tissue inhibitor of metalloproteinase 1)
- Tgfb2 (transforming growth factor, beta 2)
- Mthfd1 (methylenetetrahydrofolate dehydrogenase (NADP+ dependent), methenyltetrahydrofolate cyclohydrolase, formyltetrahydrofolate synthase)
- Nos2 (nitric oxide synthase 2, inducible)
- Ctsb (cathepsin B)
- Cxcl10 (C-X-C motif chemokine ligand 10)
- Smad6 (SMAD family member 6)
- Casp3 (caspase 3)
- Tyms (thymidylate synthase)
- Blk (Blk proto-oncogene, Src family tyrosine kinase)
- Csf2 (colony stimulating factor 2 (granulocyte-macrophage))
- Adm (adrenomedullin)
- Mir363 (microRNA 363)
- Sod2 (superoxide dismutase 2, mitochondrial)
- Col6a3 (collagen, type VI, alpha 3)
- Il1b (interleukin 1 beta)
- Prkg1 (protein kinase, cGMP-dependent, type I)
- Kng1 (kininogen 1)
- Thsd4 (thrombospondin, type I, domain containing 4)
- Sort1 (sortilin 1)
- Fto (FTO alpha-ketoglutarate dependent dioxygenase)
- Srfbp1 (serum response factor binding protein 1)
- Timp2 (tissue inhibitor of metalloproteinase 2)
- Med12 (mediator complex subunit 12)
- Ace (angiotensin I converting enzyme)
- Mmp3 (matrix metallopeptidase 3)
- Mat2a (methionine adenosyltransferase 2A)
- Nr1h3 (nuclear receptor subfamily 1, group H, member 3)
- Smad4 (SMAD family member 4)
- Gata5 (GATA binding protein 5)
- Adam17 (a disintegrin and metallopeptidase domain 17)
- Mtrr (5-methyltetrahydrofolate-homocysteine methyltransferase reductase)
- Gata4 (GATA binding protein 4)
- H2-Eb1 (histocompatibility 2, class II antigen E beta)
- Col11a1 (collagen, type XI, alpha 1)
- Ehf (ets homologous factor)
- Cav1 (caveolin 1, caveolae protein)
- Ace2 (angiotensin converting enzyme 2)
- Ezh2 (enhancer of zeste 2 polycomb repressive complex 2 subunit)
- Tgfb3 (transforming growth factor, beta 3)
- Mir140 (microRNA 140)
- Mfap5 (microfibrillar associated protein 5)
- Mmp1b (matrix metallopeptidase 1b (interstitial collagenase))
- Pon1 (paraoxonase 1)
- Mmp2 (matrix metallopeptidase 2)
- H2-Aa (histocompatibility 2, class II antigen A, alpha)
- Npr1 (natriuretic peptide receptor 1)
- Timp3 (tissue inhibitor of metalloproteinase 3)
- Fasl (Fas ligand)
- Gpx3 (glutathione peroxidase 3)
- Pla2g7 (phospholipase A2, group VII (platelet-activating factor acetylhydrolase, plasma))
- Folh1 (folate hydrolase 1)
- Flna (filamin, alpha)
- Neil2 (nei like 2 (E. coli))
- Dab2ip (disabled 2 interacting protein)
- Mmp13 (matrix metallopeptidase 13)
- Parp1 (poly (ADP-ribose) polymerase family, member 1)
- Mtr (5-methyltetrahydrofolate-homocysteine methyltransferase)
- Postn (periostin, osteoblast specific factor)
- Dapk1 (death associated protein kinase 1)
- Adam10 (a disintegrin and metallopeptidase domain 10)
- Edn2 (endothelin 2)
- Cxcr3 (C-X-C motif chemokine receptor 3)
- Il10 (interleukin 10)
- Nnmt (nicotinamide N-methyltransferase)
- Nono (non-POU-domain-containing, octamer binding protein)
- Robo4 (roundabout guidance receptor 4)
- Defb42 (defensin beta 42)
- Nde1 (nudE neurodevelopment protein 1)
- Mmp8 (matrix metallopeptidase 8)

Disease: aortic aneurysm
An aortic disease that is characterized by an enlargement (dilation) of the aorta to greater than 1.5 times normal size.
Identifier: DOID:3627
Synonyms: Aortic Aneurysms; AORTIC DILATATION
Parent terms: is a aortic disease; is a Aneurysm
Child terms with annotated genes: Loeys-Dietz syndrome (12); thoracic aortic aneurysm (69); abdominal aortic aneurysm (76); Aortic Aneurysm, Giant Congenital (1); Aortic Rupture (7)
